GO term: acetylesterase activity
Species: Homo sapiens
Database: Gene Ontology annotations
Description: Catalysis of the reaction: an acetic ester + H2O = an alcohol + acetate.
Identifier: GO:0008126
Parent terms: is a short-chain carboxylesterase activity
Child terms with annotated genes: sialate O-acetylesterase activity (1)
Aspect: molecular function
Evidence codes: EXP inferred from experiment; IBA biological aspect of ancestor; IDA direct assay; IEA electronic annotation

Genes annotated directly (5):
- AADAC (arylacetamide deacetylase): enables, IDA (has input cholesteryl acetate) PMID:18034159; IDA (has input rifampicin; has input rifabutin; has input rifapentine) PMID:21856291; IDA (has input eslicarbazepine acetate) PMID:33446525; IDA (has input abiraterone) PMID:34450168; 1 more
- ABHD1 (abhydrolase domain containing 1): enables, IBA
- ABHD2 (abhydrolase domain containing 2, acylglycerol lipase): enables, IDA PMID:27247428; IEA; IBA
- ABHD3 (abhydrolase domain containing 3, phospholipase): enables, IBA
- CEL (carboxyl ester lipase): enables, EXP PMID:10220579; IEA

Further genes annotated to more specific terms (1):
SIAE
